SMARCC2 human tf ARCHS4 coexpression
Homo sapiens, Enrichr library ARCHS4 TFs Coexp

Set type: genes whose expression correlates most with the named gene across public RNA-seq samples
Resource: http://amp.pharm.mssm.edu/archs4

Genes (299):
ABCA2, ABL1, AC138969.4, ACAP3, ACIN1, ADCY1, ADD1, ADGRB1, ADGRB2, ADGRL1, AKAP8L, AKT1, AKT2, ALLC, ANAPC2, ANKFY1, ANKRD11, ANKRD52, AP2B1, APP, ARHGAP21, ARHGAP33, ARHGAP35, ARHGEF17, ARHGEF25,
ARID1A, ASXL1, ATN1, ATP13A1, ATXN2L, B3GAT1, B4GALNT4, BAHCC1, BAZ2A, BCORL1, BLTP2, BRF1, BTBD2, CABIN1, CACNG4, CALCOCO1, CCAR2, CCNL2, CDC42BPB, CDH20, CELSR2, CELSR3, CEP250, CHD3, CHD4,
CHD8, CIC, CICP14, CIRBP, CIZ1, CLASRP, CLIP2, CLIP3, CLSTN1, CLSTN3, CNOT3, CPSF1, CPSF7, CREBBP, CTIF, CTNND2, CUL9, CYFIP2, DAB2IP, DBN1, DCAF8, DCLK2, DCTN1, DDX11, DDX17,
DDX42, DIP2A, DLG4, DMPK, DOT1L, DVL3, DYNC1H1, ENO2, EP300, EP400, EXOC7, FAM168A, FAM168B, FAM193B, FBXO41, FOXK1, FUS, GABBR1, GBF1, GDI1, GGT7, GIGYF1, GIT1, GNB1, GNL1,
GOLGA8A, GSE1, GTF2I, GTF3C1, HCFC1, HECTD4, HERC2, HERC2P2, HIP1R, HNRNPUL1, HNRNPUL2, HNRNPUL2-BSCL2, HSF4, HTT, HUWE1, IGFBP2, ILF3, INCENP, INPPL1, INTS1, INTS3, KCNC3, KDM3B, KDM4B, KDM5C,
KHSRP, KIF1A, KIF1B, KIFC2, KLC1, KLC2, KMT2B, KMT2D, LDB1, LENG8, LLGL1, LMTK3, LTBP3, LZTR1, MADD, MAN2A2, MAN2C1, MAP3K10, MAP3K12, MAP4, MAPK8IP3, MARF1, MAST2, MBD6, MCF2L,
MCM3AP, MDC1, MECP2, MED12, MED13L, MEGF8, MEN1, MGRN1, MICAL3, MINK1, MLLT6, MPRIP, MT-ND5, MTA1, MTCL2, MTSS2, NCOR2, NDOR1, NEURL4, NLGN2, NPIPA1, NPIPB3, NPIPB5, NR2C2, NRXN2,
NSD2, NSD3, NSUN5P1, NUMA1, NYAP1, PACS1, PACS2, PBX2, PCNT, PCNX3, PHF2, PI4KA, PILRB, PIP4K2B, PITPNM2, PKD1, PKD1P1, PKD1P6, PLCG1, PLEKHG5, PLXNA3, PLXNB1, POLE, POLR2A, POM121,
POM121C, POU3F3, PPIP5K1, PPP1R9B, PRPF8, PRR12, PRR36, PRRC2A, PTPN23, PTPRA, PTPRS, RAB11FIP3, RABL6, RAI1, RALGDS, RBM33, RERE, RHBDL1, RHOT2, RP11-1212A22.1, RP11-5A19.5, RP11-730B22.1, RP11-958N24.1, RPL21P126, RPTOR,
RUSF1, SAFB, SAFB2, SBF1, SCAF1, SCRIB, SEC16A, SEPTIN3, SEPTIN5, SETD1A, SETD1B, SETD5, SF1, SF3A2, SF3B2, SFSWAP, SGSM2, SH2B1, SIN3B, SKI, SLC35E2B, SMARCA4, SNAPC4, SNRNP200, SNRNP70,
SORT1, SPEN, SPTAN1, SPTBN2, SRCAP, SREBF2, SRRM2, SRRT, STRN4, SUGP2, SUPT5H, SUPT6H, SYMPK, SYNGAP1, TAF15, TAOK2, TBC1D9B, THRA, TMEFF1, TMEM94, TNK2, TNPO2, TNRC18, TRRAP, TSC2,
TUBGCP6, UBA1, UBAP2L, UBR4, UBTF, ULK1, USP20, VAMP2, WASH5P, WDR6, WNK1, WNK2, YEATS2, YLPM1, ZBTB12, ZC3H7B, ZIC1, ZMIZ1, ZMIZ2, ZNF25, ZNF316, ZNF512B, ZNF609, ZSWIM8
